PMC11596949-medi-103-e40529-s002.xlsx-final_targets-PGR_PGR
Homo sapiens, Harmonizome dataset Rummagene Transcription Factor Associations 2026

Study: PMC11596949
Set type: transcription factor
Association: gene-transcription factor associations from automated text-mining of biomedical literature
Measurement: association by text-mining

Genes (262):
ABAT, ABCC1, ABCG2, ACACA, ACADM, ACHE, ACLY, ACOX1, ACP3, ADH1C, ADIPOQ, ADRA1A, ADRA1B, ADRA1D, ADRA2A, ADRA2B, ADRA2C, ADRB1, ADRB2, AHR, AHSA1, AKR1B1, AKR1C1, AKR1C3, AKT1,
ALB, ALOX5, APOB, AR, ATP5F1B, AUH, BACE1, BAD, BAX, BCL2, BCL2L1, BIRC5, CA2, CACNA1S, CALM1, CASP3, CASP7, CASP8, CASP9, CAT, CAV1, CCL2, CCNA2, CCNB1, CCND1,
CD14, CD40LG, CDC37, CDK1, CDK2, CDK4, CDKN1A, CDKN2A, CES1, CHEK1, CHEK2, CHRM1, CHRM2, CHRM3, CHRM4, CHRM5, CHRNA2, CHUK, CLDN4, COL1A1, COL3A1, CRP, CTNNB1, CTRB1, CTSD,
CXCL10, CXCL11, CXCL2, CXCL8, CYP19A1, CYP1A1, CYP1A2, CYP1B1, CYP2B6, CYP3A4, DCAF5, DECR1, DGAT2, DIO1, DPP4, DRD1, DRD2, DRD4, DRD5, DUOX2, E2F1, E2F2, ECE1, ECI1, EGF,
EGFR, EHHADH, EIF6, ELK1, ERBB2, ERBB3, ESR1, ESR2, F10, F3, F7, FASN, FOS, FOSL2, G6PD, GABRA1, GABRA2, GABRA3, GABRA5, GJA1, GOT1, GRIA2, GSK3B, GSR, GSTM1,
GSTM2, GSTP1, HADHB, HAS2, HIF1A, HK2, HMGCR, HMOX1, HSD3B1, HSD3B2, HSF1, HSP90AB1, HSPA5, HSPB1, HTR2A, HTR2C, HTR3A, ICAM1, IFNG, IGF2, IGFBP3, IKBKB, IL10, IL1A, IL1B,
IL2, IL4, IL6, INSR, IRF1, JUN, KCNH2, KCNMA1, KDR, KLF7, LBP, LDLR, LTA4H, MAOA, MAOB, MAP2, MAPK1, MAPK10, MAPK14, MAPK3, MAPK8, MGAM, MMP1, MMP10, MMP2,
MMP3, MMP9, MPO, MT-ND6, MTTP, MYC, NCF1, NCOA1, NCOA2, NFE2L2, NFKBIA, NKX3-1, NOS2, NOS3, NOX1, NOX3, NPEPPS, NQO1, NR1I2, NR1I3, NR3C2, ODC1, OLR1, OPRD1, OPRM1,
PARP1, PCOLCE, PDE10A, PDE3A, PIK3CG, PIM1, PKIA, PLAT, PLAU, PLB1, PON1, POR, PPARA, PPARD, PPARG, PPP3CA, PRKCA, PRKCB, PRSS1, PSMD3, PTEN, PTGER3, PTGS1, PTGS2, PTPN1,
PYGM, RAF1, RASA1, RASSF1, RB1, RELA, RUNX1T1, RUNX2, RXRA, RXRB, SCN5A, SELE, SERPINE1, SIRT1, SLC2A4, SLC6A2, SLC6A3, SLC6A4, SLPI, SOAT1, SOAT2, SOD1, SPP1, SREBF1, STAT1,
STAT3, SULT1E1, TGFB1, THBD, TNF, TOP1, TOP2A, TP53, UGT1A1, VCAM1, VEGFA, XDH
